Disease: Isolated Growth Hormone Deficiency, Partial
Species: Homo sapiens
Database: Rat Genome Database disease ontology annotations
Identifier: DOID:9006324
Synonyms: GHDP; GHSR-related condition; short stature due to growth hormone secretagogue receptor deficiency
Parent terms: is a isolated growth hormone deficiency
Evidence codes: IAGP association of genotype and phenotype

Genes annotated directly (2):
- GHSR (growth hormone secretagogue receptor): IAGP from ClinVar; IAGP from OMIM; IAGP from ClinVar PMID:14715843; 5 more
- GHR (growth hormone receptor): IAGP from ClinVar PMID:11502828; IAGP from ClinVar PMID:1284474; IAGP from ClinVar PMID:1999489
